Jazf1 (JAZF zinc finger 1)
Mus musculus, TFLink, small-scale evidence

Targets (2):
- Mef2c (myocyte enhancer factor 2C): inferred by curator [TRRUST]; PMID 29087512, 26101156
- Myf6 (myogenic factor 6): inferred by curator [TRRUST]; PMID 29087512, 26101156
